SOD1 (Homo sapiens): relations recorded in MSigDB transcription factor motif sets

SOD1 has its expression controlled by HNF4A; NR2F2; STAT5A; STAT5B.